GO term: response to sodium arsenite
Species: Homo sapiens
Database: Gene Ontology annotations
Description: Any process that results in a change in state or activity of a cell or an organism (in terms of movement, secretion, enzyme production, gene expression, etc.) as a result of a sodium arsenite stimulus.
Identifier: GO:1903935
Parent terms: is a response to arsenic-containing substance; is a response to salt
Child terms with annotated genes: cellular response to sodium arsenite (5)
Aspect: biological process
Evidence codes: IEA electronic annotation

Genes annotated directly (1):
- NEFL (neurofilament light chain): involved in, IEA

Further genes annotated to more specific terms (5):
- DAXX (death domain associated protein)
- HNRNPA1 (heterogeneous nuclear ribonucleoprotein A1)
- HSF1 (heat shock transcription factor 1)
- MAPK13 (mitogen-activated protein kinase 13)
- ZC3H12A (zinc finger CCCH-type containing 12A)
